Compound: ABP-700
Species: Homo sapiens
Database: Probes & Drugs

Targets (16):
- GABRA4 (gamma-aminobutyric acid type A receptor subunit alpha4): agonist; drug target
- GABRA5 (gamma-aminobutyric acid type A receptor subunit alpha5): agonist; drug target
- GABRA2 (gamma-aminobutyric acid type A receptor subunit alpha2): agonist; drug target
- GABRB3 (gamma-aminobutyric acid type A receptor subunit beta3): agonist; drug target
- GABRA3 (gamma-aminobutyric acid type A receptor subunit alpha3): agonist; drug target
- GABRG3 (gamma-aminobutyric acid type A receptor subunit gamma3): agonist; drug target
- GABRD (gamma-aminobutyric acid type A receptor subunit delta): agonist; drug target
- GABRG1 (gamma-aminobutyric acid type A receptor subunit gamma1): agonist; drug target
- GABRP (gamma-aminobutyric acid type A receptor subunit pi): agonist; drug target
- GABRA6 (gamma-aminobutyric acid type A receptor subunit alpha6): agonist; drug target
- GABRB2 (gamma-aminobutyric acid type A receptor subunit beta2): agonist; drug target
- GABRG2 (gamma-aminobutyric acid type A receptor subunit gamma2): agonist; drug target
- GABRQ (gamma-aminobutyric acid type A receptor subunit theta): agonist; drug target
- GABRE (gamma-aminobutyric acid type A receptor subunit epsilon): agonist; drug target
- GABRA1 (gamma-aminobutyric acid type A receptor subunit alpha1): agonist; drug target
- GABRB1 (gamma-aminobutyric acid type A receptor subunit beta1): agonist; drug target
